Disease: carcinosarcoma
Species: Homo sapiens
Database: Rat Genome Database disease ontology annotations
Description: A mixed cell type cancer that has material basis in carcinomatous (epithelial tissue) and sarcomatous (connective tissue) components.
Identifier: DOID:4236
Synonyms: carcinosarcomas
Parent terms: is a sarcoma; is a mixed cell type cancer
Child terms with annotated genes: uterine carcinosarcoma (3249)
Further genes annotated only to more specific terms: 3248
Evidence codes: EXP inferred from experiment

Genes annotated directly (3):
- ZNF667-AS1 (ZNF667 antisense RNA 1): EXP from CTD PMID:29707199
- VIM (vimentin): EXP from CTD PMID:15132766
- TGFB1 (transforming growth factor beta 1): EXP from CTD PMID:15132766
